Disease: Morphine Dependence
Species: Homo sapiens
Database: Comparative Toxicogenomics Database
Identifier: MESH:D009021

Marker or mechanism genes (7):
- CREB1 (cAMP responsive element binding protein 1): PMID 11717377
- GRIA1 (glutamate ionotropic receptor AMPA type subunit 1): PMID 11404432
- GRIN2A (glutamate ionotropic receptor NMDA type subunit 2A): PMID 12878694
- MMP9 (matrix metallopeptidase 9): PMID 20519536
- NOS1 (nitric oxide synthase 1): PMID 17989510
- OPRL1 (opioid related nociceptin receptor 1): PMID 11027224
- OPRM1 (opioid receptor mu 1): PMID 3720824
